NUP62 (Homo sapiens): relations recorded in MSigDB transcription factor motif sets

NUP62 has its expression controlled by E2F1; E2F4; EBF2; MYB; NRF1; RB1; SP1; TCF3; TFAP2A; TFAP2C; TFDP1; TFDP2.